Organism: Macaca mulatta
Source: Gene Ontology annotations
Aspect: cellular component
Evidence codes: IBA biological aspect of ancestor

Genes annotated directly (1):
- BCL2L11 (BCL2 like 11): part of, IBA

GO term: BIM-BCL-2 complex
A heterodimeric protein complex consisting of BIM and BCL-2, members of the Bcl-2 family of anti- and proapoptotic regulators.
Identifier: GO:0097141
Parent terms: is a Bcl-2 family protein complex
